Organism: Bos taurus
Source: Gene Ontology annotations
Aspect: molecular function
Evidence codes: IEA electronic annotation

Genes annotated directly (2):
- MLLT3 (MLLT3 super elongation complex subunit): enables, IEA
- YEATS4 (YEATS domain containing 4): enables, IEA

GO term: histone H3K27ac reader activity
A histone reader that recognizes a histone H3 acetylated at lysine 27.
Identifier: GO:0140119
Parent terms: is a histone H3 reader activity
